Organism: Canis lupus familiaris
Source: Gene Ontology annotations
Aspect: biological process
Evidence codes: ISS sequence or structural similarity

Genes annotated directly (1):
- CCL3 (chemokine (C-C motif) ligand 3): involved in, ISS

GO term: positive regulation of natural killer cell chemotaxis
Any process that activates or increases the frequency, rate or extent of natural killer cell chemotaxis.
Identifier: GO:2000503
Parent terms: is a positive regulation of lymphocyte chemotaxis; is a regulation of natural killer cell chemotaxis
Regulates: positively regulates natural killer cell chemotaxis
